Organism: Homo sapiens
Source: Harmonizome dataset CellMarker Gene-Cell Type Associations
Set type: cell type
Association: gene-cell type associations by data aggregation
Measurement: association by data aggregation

Genes (10):
- ACTA2 (actin alpha 2, smooth muscle)
- CAV1 (caveolin 1)
- ITGB1 (integrin subunit beta 1)
- MCAM (melanoma cell adhesion molecule)
- MYH11 (myosin heavy chain 11)
- PDGFRB (platelet derived growth factor receptor beta)
- RGS5 (regulator of G protein signaling 5)
- S100A4 (S100 calcium binding protein A4)
- TAGLN (transgelin)
- THY1 (Thy-1 cell surface antigen)

Set: Perivascular cell_Breast_Human
Perivascular cell cell from Breast tissue from Human (CellMarker)
